Organism: Homo sapiens
Source: MSigDB 2026.2.Hs, GO biological process

Members (886):
A1BG, AANAT, ABAT, ABCC1, ABCC8, ABCC9, ABL1, ABRAXAS2, ACE, ACOD1, ACTB, ACTN2, ADA, ADAMTS13, ADCY1, ADCY2, ADCY3, ADCY4, ADCY5, ADCY6, ADCY7, ADCY8, ADCY9, ADIPOQ, ADIPOR1,
ADORA1, ADORA2A, ADRA2A, ADRB2, ADSS2, AFG3L2, AGER, AGRN, AGRP, AGT, AGTR1, AGTR2, AGTRAP, AHCYL1, AHR, AHSG, AIFM1, AKAP6, AKAP7, AKAP9, AKT1, AKT2, AKT3, ALAD, ALAS1,
ALPL, AMIGO1, AP3S1, APC, APLP1, APP, APPL1, APPL2, AQP1, AQP8, AQP9, AREG, ARHGEF2, ARRB2, ASCL1, ASPH, ASS1, ATF1, ATP1A3, ATP2B1, ATP2B4, ATP5F1A, ATP5PO, ATRX, BABAM1,
BABAM2, BACE1, BAIAP2, BCAR1, BCAR3, BCHE, BCL11A, BGLAP, BIRC2, BLM, BLVRB, BMP7, BRCA1, BRCC3, BSG, BTG2, C1QTNF12, C2CD5, CA2, CA3, CACNA1A, CACNA1B, CACNA1S, CACNA2D1, CACNA2D3,
CACNB1, CACNG4, CACYBP, CAD, CALCR, CALM3, CAMK2A, CAMP, CAPN10, CARM1, CARTPT, CASP3, CASP4, CASP6, CASP7, CASP9, CASQ2, CASTOR1, CASTOR2, CASTOR3P, CAT, CAV1, CAV2, CBS, CCL19,
CCNA2, CCR7, CD36, CD4, CDC6, CDH1, CDK1, CDK2, CDK5, CDK5R1, CDO1, CEACAM1, CELA2A, CFL1, CFLAR, CFTR, CGAS, CHMP5, CHRM1, CHRM2, CHRM3, CHRM4, CHRM5, CHRNA1, CHRNA10,
CHRNA2, CHRNA3, CHRNA4, CHRNA5, CHRNA6, CHRNA7, CHRNA9, CHRNB1, CHRNB2, CHRNB3, CHRNB4, CHRND, CHRNE, CHRNG, CHUK, CIB2, CITED1, CNGA3, CNR2, COL1A1, COL3A1, CPEB1, CPEB2, CPS1, CPT1A,
CRACR2A, CREB1, CRHBP, CRHR1, CRHR2, CRK, CRTC1, CRTC2, CRTC3, CRY1, CRY2, CSF2RA, CSH1, CSH2, CSHL1, CSK, CTNNA1, CTNNB1, CTSD, CUL3, CUL7, CXCL12, CYBA, CYBB, CYC1,
CYP11A1, CYP11B1, CYP11B2, DAG1, DAXX, DDI1, DDI2, DDR2, DDX11, DEFB124, DENND4C, DGKQ, DHX15, DHX9, DIAPH1, DMTN, DNAI1, DNMT3A, DPEP1, DRD1, DRD2, DRD3, DRD4, DRD5, DTNBP1,
DUOX1, DUOX2, DUSP1, ECHDC3, EDN1, EDNRA, EDNRB, EEF2, EEF2K, EFTUD2, EGLN1, EGR1, EIF2B1, EIF2B2, EIF2B3, EIF2B4, EIF2B5, EIF2S1, EIF6, EN1, ENPP1, ENSG00000274276, EP300, EPG5, EPHA4,
EPHB2, EPRS1, ERBIN, EREG, ERFE, ERRFI1, F7, FABP3, FADD, FAT1, FBN1, FBP1, FBXW8, FCGR2B, FER, FFAR3, FLNA, FOLR1, FOLR2, FOLR3, FOS, FOSB, FOXC2, FOXE1, FOXO1,
FOXO3, FOXO4, FOXP3, FPR2, FUT7, FYN, G6PC1, GAB1, GABRB1, GABRB2, GABRB3, GABRG2, GAL, GALP, GATA1, GCG, GCGR, GCK, GCLC, GCLM, GDF15, GFRAL, GH1, GH2, GHR,
GHRHR, GHRL, GHSR, GJA1, GKAP1, GLDC, GLP1R, GLP2R, GNA11, GNA14, GNA15, GNAI1, GNAL, GNAO1, GNAQ, GNAS, GNB1, GNB5, GNG2, GNRH1, GNRHR, GNRHR2, GOLPH3, GOT1, GPER1,
GPIHBP1, GPLD1, GPR173, GPX1, GRB10, GRB14, GRB2, GRIA1, GRIN1, GRIN2D, GRK2, GRM2, GRM5, GSK3A, GSK3B, GSTM1, GSTM2, GSTM3, GSTP1, GUCD1, GUCY1B1, HADH, HCN1, HCN2, HCN3,
HCN4, HDAC5, HDAC9, HES1, HLCS, HMGCS2, HNF1A, HNF4A, HNRNPD, HPCA, HRAS, HRH1, HRH3, HRH4, HSD11B2, HSF1, HSP90AA1, HSP90B1, HSPA9, HTR1A, HTR1B, HTR2A, HTR2B, HTR2C, HTR3A,
HTR3B, HTR3C, HTR3D, HTR3E, HTR4, HTR6, HTR7, ICAM1, IDE, IFIH1, IFIT1, IFNA10, IFNA14, IFNA16, IFNA17, IFNA2, IFNA21, IFNA4, IFNA5, IFNA6, IFNA7, IFNA8, IFNB1, IFNE, IFNK,
IFNW1, IGF1, IGF1R, IGF2, IGFBP1, IGFBP5, IL10, IL1B, IL2, IL6, INAVA, INHBA, INHBB, INPP5K, INS, INSIG1, INSIG2, INSR, INSRR, IRAK3, IRF3, IRF5, IRS1, IRS2, IRS4,
ITGA2, ITGA4, ITGAM, ITGB3, ITPR1, ITPR2, JAG1, JAK1, JAK2, JAK3, JUND, JUP, KANK1, KAT2B, KAT7, KBTBD2, KCNB1, KCNC1, KCNC2, KCNE1, KCNJ11, KCNQ1, KL, KLF1, KLF11,
KLF15, KLF2, KLF3, KLF4, KLF5, KLHL22, KYNU, LARP1, LARS1, LCN2, LDOC1, LEP, LEPROT, LGMN, LHCGR, LPIN1, LPIN2, LPIN3, LRP1, LRP5, LRP6, LRRK2, LTA4H, LY6E, LY6G6D,
LY6H, LY6S, LYN, LYNX1, LYPD1, MAP1B, MAP3K7, MAPK1, MAPK3, MAPKAP1, MAPRE3, MAS1, MAT2A, MAVS, MBD1, MBD2, MBD5, MC4R, MDM2, MEAK7, MEF2C, MGARP, MIR103A1, MIR106B, MIR107,
MIR1271, MIR140, MIR143, MIR145, MIR146A, MIR15B, MIR17, MIR195, MIR200A, MIR200C, MIR27B, MIR379, MIR98, MIRLET7F1, MMP12, MMP13, MMP19, MMP2, MMP3, MMP9, MRGPRX1, MSTN, MTARC1, MTARC2, MTCL2,
MTHFR, MTOR, MTR, MUL1, MYD88, MYO5A, MYRF, MZB1, NAGK, NCK1, NCOA1, NCOA2, NDEL1, NDUFS4, NEDD8, NEFL, NFE2L2, NFKB1, NFKBIZ, NGFR, NKX6-1, NLRP1, NOD1, NOD2, NONO,
NOTCH1, NPPA, NPR2, NR1H4, NR4A1, NR4A2, NR4A3, NR5A1, NSMCE3, NT5E, NUCKS1, NUDC, NUP160, OAS1, OAS3, OGT, OPRK1, OPRM1, OSBPL8, OTC, OTOP1, OXT, P2RX1, P2RX2, P2RX3,
P2RX4, P2RX5, P2RX6, P2RX7, P2RY1, P2RY11, P2RY12, P2RY2, P2RY4, P2RY6, PAK1, PALM, PARP1, PCK1, PCK2, PCNA, PCSK9, PDE12, PDE2A, PDE3A, PDE3B, PDE4D, PDK2, PDK4, PDPK1,
PDX1, PDXP, PENK, PER1, PHEX, PHIP, PID1, PIK3C2A, PIK3C3, PIK3CA, PIK3R1, PIK3R2, PIK3R3, PIP4K2A, PIP4K2B, PIP4K2C, PITX3, PKD2, PKLR, PKM, PLA2G1B, PLA2G2A, PLCB1, PLN, PMAIP1,
PNOC, PNPLA3, PNPT1, POMC, POR, POU4F2, PPARA, PPARG, PPP1R1B, PPP1R9B, PPP3CA, PQBP1, PRKAA1, PRKACA, PRKAR1A, PRKAR1B, PRKAR2A, PRKAR2B, PRKCA, PRKCB, PRKCD, PRKCG, PRKCI, PRKCQ, PRKCZ,
PRKD1, PRKDC, PRKN, PRLH, PRMT1, PRMT5, PRNP, PSCA, PSEN1, PTCH1, PTGER1, PTK2, PTPN1, PTPN11, PTPN2, PTPN22, PTPRE, PXN, RAB10, RAB13, RAB31, RAB8A, RAD51, RAF1, RAMP3,
RANBP2, RAP1A, RAP1B, RAP1BL, RAPGEF1, RAPGEF2, RAPGEF3, RARRES2, RASD1, RB1, RBX1, REG1A, REG1B, REG3A, REG3G, RELA, REN, RETN, RFTN1, RGS10, RGS17, RGS2, RGS4, RGS8, RGS9,
RHOQ, RIGI, RIOK3, RIPK2, RNLS, ROCK1, ROCK2, RPS6KB1, RPTOR, RRAGD, RRM2B, RTF2, RYR1, RYR2, RYR3, SAMTOR, SCN11A, SCNN1A, SCNN1B, SCNN1D, SCNN1G, SCX, SELENOS, SESN1, SESN2,
SESN3, SETD2, SH2B2, SHC1, SHMT1, SHMT2, SHOC2, SIGMAR1, SIK2, SIN3A, SIRT1, SIX1, SLC1A1, SLC1A2, SLC1A3, SLC22A12, SLC22A4, SLC24A4, SLC25A33, SLC26A3, SLC26A6, SLC27A1, SLC27A4, SLC2A1, SLC2A4,
SLC30A10, SLC34A1, SLC39A14, SLC3A2, SLC5A5, SLC6A3, SLC6A4, SLC7A5, SLC8A1, SLC8A3, SLC9A1, SLIT2, SLURP2, SMAD3, SMPD1, SNCA, SNX5, SNX6, SOCS1, SOCS2, SOCS7, SOD1, SORBS1, SORL1, SORT1,
SOS1, SOS2, SOX17, SOX9, SP1, SP7, SPIDR, SRC, SRD5A1, SRD5A2, SREBF1, SRR, SRSF4, SRSF5, SRSF6, SSH1, ST8SIA2, STAMBPL1, STAT1, STAT2, STAT3, STAT4, STAT5A, STAT5B, STAT6,
STC1, STC2, STING1, STXBP4, SULT1A3, SULT1A4, SYAP1, SYK, TACR3, TAF1, TAT, TBC1D4, TCF12, TDO2, TFF1, TGFB1, TGFBR3, TGM2, THAP4, TICAM1, TIFAB, TIMELESS, TIMP1, TLR3, TLR4,
TLR6, TLR7, TMBIM6, TNF, TNFAIP3, TNFRSF11A, TNFSF4, TNS2, TOMM20, TOMM70, TOP1, TOP2B, TP53, TPR, TRARG1, TREM2, TRIB3, TRIM16, TRIM24, TRIM41, TRPA1, TRPC3, TRPM2, TRPM4, TRPV1,
TRPV4, TSC1, TSC2, TSHR, TSPO, TST, TUBA1A, TXN, TYK2, TYR, TYROBP, UBR1, UBR2, UCN2, UCP2, UCP3, UPRT, UQCRC1, UROS, USF1, VAMP2, VCAM1, VGF, VIM, VPS35,
VWA2, WT1, XBP1, XRN1, YWHAG, ZBED3, ZBTB7B, ZC3HAV1, ZCCHC3, ZDHHC7, ZFP36L1

Gene set: GOBP_RESPONSE_TO_NITROGEN_COMPOUND
response to nitrogen compound
Exact source: GO:1901698
